# C84

Organism: Homo sapiens
Source: Enrichr library DepMap CRISPR GeneDependency CellLines 2023
Set type: genes whose CRISPR knockout reduces the fitness of a cancer cell line
Resource: https://depmap.org/

Genes (434):
AARS2, ACAD9, ADAT3, ADSS2, AGAP2, AGPAT2, AIFM1, AK2, AKR1B15, AMFR, ANKRD49, APC, APOLD1, ARF6, ARPC2, ARTN, ASF1B, ASH2L, ASPM, ATAD5, ATIC, ATP5MGL, AURKAIP1, BARHL2, BCL9,
BCL9L, BCS1L, BIRC6, BMPR1A, BRI3, C16orf86, C18ORF21, C2CD4D, C9orf78, CAD, CAND1, CARM1, CBX7, CCDC12, CCDC137, CD2BP2, CDC42SE1, CDH1, CDK5RAP3, CDK6, CENPP, CEP170B, CEP295, CEP350, CEP43,
CEP57, CHKA, CIAO2A, CIC, CIRSR, CIT, CMAS, CNN2, CNOT9, COA5, COA6, COASY, COG2, COG5, COG7, COL1A1, COQ2, CORO2A, CORO6, COX4I1, COX5B, COX6B1, COXFA4, CPAMD8, CRAMP1,
CS, CTAGE9, CTBP2, CTNNA1, CTNNB1, CTRB2, CYC1, CYP4F11, DACH1, DCP2, DCTN1, DDA1, DEF8, DENND2D, DHODH, DHX30, DIAPH1, DLAT, DLD, DLST, DNAJB11, DNAJB6, DNLZ, DOLK, DPH2,
DRAP1, DSTN, EARS2, EDC4, EFR3A, EGFR, EIF5B, ENDOG, EPCAM, EPN3, ERAL1, ESRRA, EXOC2, FAM171A2, FAM50A, FARS2, FASN, FBXL6, FBXO11, FBXO17, FDFT1, FDX1, FERMT1, FKBPL, FLII,
FNDC10, FOXN4, FPGS, GADD45GIP1, GART, GATAD2A, GATB, GCSH, GET1, GET4, GFM1, GGNBP2, GJD3, GLMP, GLRX5, GMNN, GNE, GNPNAT1, GOLGA6D, GOSR1, GRSF1, GSTM2, H2AC7, H2BC3, H3-4,
H3C4, H4C5, HARS2, HDLBP, HEATR3, HES3, HMGN1, HNF1A, HNRNPA1, HNRNPA3, HOXD13, HSBP1, HSD17B10, HSPA14, HUS1, IBA57, ID1, IER3IP1, IMPDH2, INHBE, IPPK, IQGAP3, IREB2, ISCA1, IST1,
ISYNA1, ITM2B, JMJD6, JTB, KATNB1, KCNH3, KCNJ9, KCTD10, KDM8, KDSR, KEAP1, KIFBP, KLF16, KLF5, KLHL40, KRAS, KRT33A, KRT34, KRTAP4-8, KRTAP9-6, KRTDAP, LARS2, LCMT1, LGALS9B, LIAS,
LRRC37A2, LRRC37A3, LRRC37B, LRRC71, MADCAM1, MALL, MATR3, MBTD1, MBTPS2, MCMBP, MDH2, MED10, MED19, MEMO1, MINDY2, MIPEP, MMP28, MPI, MRE11, MRM2, MRPL11, MRPL12, MRPL14, MRPL16, MRPL17,
MRPL18, MRPL2, MRPL23, MRPL40, MRPL46, MRPL48, MRPL51, MRPL54, MRPL58, MRPL9, MRPS15, MRPS18B, MRPS2, MRPS25, MRPS26, MRPS35, MSL1, MT2A, MTHFD1, MVB12A, MYL11, MYO15A, NAMPT, NANS, NARS2,
NASP, NCKAP1, NDUFA1, NDUFA10, NDUFA13, NDUFA2, NDUFA8, NDUFAF3, NDUFAF4, NDUFAF6, NDUFAF7, NDUFB2, NDUFB5, NDUFB6, NDUFB8, NDUFC1, NDUFS1, NDUFS2, NPPB, NUTM2A, ODR4, OR2V1, ORC3, OSBPL9, OST4,
OTUD5, PARL, PARS2, PDCD6, PDCD6IP, PDE6G, PDHA1, PDHB, PEF1, PET117, PFAS, PGM3, PHF12, PHF23, PI4KB, PIAS1, PICALM, PIGY, PITRM1, PMM2, PMVK, PNISR, POLR1G, POM121, PPA2,
PPCDC, PPCS, PRAMEF18, PRAMEF20, PSMD9, PSMG1, PTAR1, PTBP1, PTK2, PTMS, PYCR3, PYURF, QRSL1, RAB10, RAB35, RAB6A, RAB7A, RABIF, RARS2, RBBP7, RBM15, RBM47, RBSN, RFK, RGP1,
RGPD4, RNASEH2C, RNF40, RPIA, RPRD2, RRP36, RTTN, S100A11, SCAF1, SCAND1, SCO1, SCRN2, SDHA, SDHB, SELENOH, SIGLEC11, SIGMAR1, SLC11A2, SLC20A1, SLC22A25, SLC25A1, SLC25A26, SLC25A51, SLC33A1, SMS,
SNRNP48, SOS1, SOX2, SOX9, SPATA21, SPTLC2, SPTSSA, SREBF1, SRRM2, STK40, STN1, STX4, STXBP3, SUZ12, SVBP, SWI5, SYT7, TACC3, TAF1D, TBC1D10C, TBX18, TBX3, TCF7L2, TEDC1, TEDC2,
TEKT2, TEN1, TFAP4, THOC6, TIMM8A, TKT, TLCD1, TMEM41B, TRAF7, TRIP6, TRUB2, TSEN34, TSLIG3B, TTC7A, TUBB2B, TUBB4B, TUBD1, TUFM, TWNK, UAP1, UBB, UBE2S, UBE2V1, UBE2Z, UBE3D,
UBR5, UCN, UFL1, UFM1, UGP2, UMPS, UNC50, UQCC3, UQCR10, UQCRQ, UROS, USP17L13, UXS1, VCF2, VMA21, VPS16, VPS45, VPS4A, VPS4B, VPS52, VPS53, VPS54, VTA1, WARS2, WASF2,
WDR73, WDR86, WDR88, XPO6, YAP1, ZC3H3, ZDHHC11, ZFP36L2, ZNF217
